Organism: Saccharomyces cerevisiae
Source: YeastEnrichr library GO Biological Process 2018
Set type: genes annotated to a Gene Ontology biological process

Genes (13):
NEO1, ANY1, DRS2, YNR048W, KIN82, LEM3, RSB1, CDC50, DNF2, MDM35, DNF3, DNF1, UPS1

Set: phospholipid translocation (GO:0045332)
